Organism: Dictyostelium discoideum
Source: Gene Ontology annotations
Aspect: molecular function
Evidence codes: IBA biological aspect of ancestor; IEA electronic annotation

Genes annotated directly (3):
- rrpA: enables, IEA; IBA
- rrpB: enables, IEA; IBA
- rrpC: enables, IEA; IBA

GO term: RNA-directed RNA polymerase activity
Catalysis of the reaction: nucleoside triphosphate + RNA(n) = diphosphate + RNA(n+1); uses an RNA template, i.e. the catalysis of RNA-template-directed extension of the 3'-end of an RNA strand by one nucleotide at a time.
Identifier: GO:0003968
Synonyms: RdRP activity; RNA nucleotidyltransferase (RNA-directed) activity; RNA-dependent RNA polymerase activity; RNA-dependent RNA replicase activity; RNA-directed 5'-3' RNA polymerase activity
Parent terms: is a 5'-3' RNA polymerase activity
